GO0030198 extracellular matrix organization
Rattus norvegicus, miEAA, miRWalk GO mature

microRNAs (7):
rno-miR-125a-5p rno-miR-132-3p rno-miR-290 rno-miR-292-5p rno-miR-29b-3p rno-miR-338-3p rno-miR-664-3p
